ASPARAGINASE
Homo sapiens, DGIdb

Targets (18):
- MIR4268 (microRNA 4268): PharmGKB
- ETV6 (ETS variant transcription factor 6): NCI
- PNPLA3 (patatin like domain 3, 1-acylglycerol-3-phosphate O-acyltransferase): PharmGKB
- MIR3117 (microRNA 3117): PharmGKB
- ASNS (asparagine synthetase (glutamine-hydrolyzing)): CIViC, NCI, PharmGKB
- GATA3 (GATA binding protein 3): PharmGKB
- NFATC2 (nuclear factor of activated T cells 2): PharmGKB
- PYGL (glycogen phosphorylase L): PharmGKB
- TYMSOS (TYMS opposite strand RNA): PharmGKB
- TYMS (thymidylate synthetase): PharmGKB
- HLA-DRB1 (major histocompatibility complex, class II, DR beta 1): PharmGKB
- MTHFR (methylenetetrahydrofolate reductase): PharmGKB
- ATF5 (activating transcription factor 5): PharmGKB
- MYBBP1A (MYB binding protein 1a): PharmGKB
- CPA2 (carboxypeptidase A2): PharmGKB
- LPL (lipoprotein lipase): NCI
- SOD2 (superoxide dismutase 2): PharmGKB
- GRIA1 (glutamate ionotropic receptor AMPA type subunit 1): PharmGKB
